# phosphatidylcholine flippase activity

Organism: Xenopus tropicalis
Source: Gene Ontology annotations
Aspect: molecular function
Evidence codes: IEA electronic annotation

Catalysis of the movement of phosphatidylcholine from the exoplasmic to the cytosolic leaflet of a membrane, using energy from the hydrolysis of ATP.

Genes annotated directly (2):
- XB994119 (provisional ortholog of ATPase phospholipid transporting 8B2): enables, IEA
- atp8b4 (ATPase, class I, type 8B, member 4): enables, IEA

Identifier: GO:0140345
Synonyms: phosphatidylcholine flippase activity (exoplasmic to cytosolic leaflet)
Parent terms: is a phosphatidylcholine intramembrane carrier activity; is a glycerophospholipid flippase activity
